# L-threonine metabolic process

Organism: Candida tropicalis MYA-3404
Source: Gene Ontology annotations
Aspect: biological process
Evidence codes: IEA electronic annotation

The chemical reactions and pathways involving threonine (2-amino-3-hydroxybutyric acid), a polar, uncharged, essential amino acid found in peptide linkage in proteins.

Genes annotated directly (1):
- THR1 (homoserine kinase): acts upstream of or within, IEA

Further genes annotated to more specific terms (3):
HOM2, HOM6, THR4

Identifier: GO:0006566
Synonyms: threonine metabolism
Parent terms: is a proteinogenic amino acid metabolic process
Child terms with annotated genes: L-threonine biosynthetic process (3)
